# HP_MICROGRAPHIA

Organism: Homo sapiens
Source: MSigDB 2026.2.Hs, Human Phenotype Ontology

Micrographia. Abnormally small-sized handwriting is formally defined as an impairment of fine motor skills, which mainly manifests as a progressive or stable reduction in amplitude during a writing task. []

Members (21):
RAB32 NAA60 SNCAIP JAM2 ADH1C VPS13A MT-TT NR4A2 GBA1 XPR1 SLC20A2 FTL PDGFB TBP ATXN2 ATXN8OS MAPT MYORG SNCA ATXN3 PDGFRB

Exact source: HP:0031908
